Organism: Mus musculus
Source: Alliance of Genome Resources disease annotations
Evidence codes: IEA electronic annotation

Associated genes (5):
- Taf7l (TATA-box binding protein associated factor 7 like): implicated via orthology, IEA based on TAF7 (Sce)
- Taf7 (TATA-box binding protein associated factor 7): implicated via orthology, IEA based on TAF7 (Sce)
- Brdt (bromodomain, testis-specific): implicated via orthology, IEA based on BRDT (Hsa)
- Cenpa (centromere protein A): implicated via orthology, IEA based on CSE4 (Sce)
- Bckdk (branched chain ketoacid dehydrogenase kinase): implicated via orthology, IEA based on Bckdk (Rno)

Further genes annotated to more specific terms (11):
Agfg1, Cfap221, Fshb, Poc1b, Spata20, Cfap61, Cfap58, Cfap70, Ccdc157, Mlx, Ppp4c

Disease: oligospermia
A male fertility issue defined as a low sperm concentration in the ejaculate.
Identifier: DOID:14228
Synonyms: hypospermatogeneses; hypospermatogenesis; Low Sperm Count; low sperm counts; oligozoospermia
Parent terms: is a male infertility
Child terms with annotated genes: primary ciliary dyskinesia 55 (1); oligoasthenoteratozoospermia (9); hypogonadotropic hypogonadism 24 without anosmia (1)
